# ZNF793 (zinc finger protein 793)

Organism: Homo sapiens
Source: ChEA3 tissue library, lung
Content: genes co-expressed with the factor in samples of this tissue

Co-expressed genes (300):
CYB5R5, RPS6KA5, C4orf36, FAM221A, KCNB1, MGAT4C, SLC35E3, RP11-307A17.2, CCDC122, ZNF519, ACOT11, RP5-1000K24.2, C15orf40, RP11-10O17.1, METTL21A, CFAP92, TBC1D32, CA5A, MCF2L2, HERC2P8, EYS, KIR3DX1, ZBTB8B, HERC2P5, PCDHA4,
RGMA, PGM5P2, RP11-308D16.2, XKR9, ASB3, TMEM212, RDH16, RP11-153M7.3, CCDC30, XKR4, RP11-192H23.4, LRRC57, HELB, LRRTM4, ZNF506, ZNF562, GADL1, DPY19L2P2, MTRFR, HTN1, ZNF493, CCDC125, GSG1, L2HGDH, CRYBB2P1,
MYLK3, ZNF788P, TMEM182, ZNF445, CFAP69, ZC3H11D, NIBAN3, ADAMTSL3, UNC80, ZSCAN30, ZKSCAN3, INO80C, ZNF471, AL023806.1, WTIP, MAB21L3, FAM228B, KLHL33, LDHAL6CP, ZNF665, ASPA, ZNF670-ZNF695, REXO1L1P, CYSLTR1, RP1-76C18.1,
GLIPR1L2, RP1L1, SULT1B1, KIAA1328, FGF13, SLCO1A2, BBS5, GYG2P1, C4BPB, SPINK9, ACBD7, RASEF, GNRHR2, OPHN1, TBC1D8B, RP11-74M13.4, HTN3, KPNA5, EFCAB3, MED9, SHC4, RP11-536C10.3, POTEC, PACRGL, ZNF844,
NANOG, MROH7, CES3, OR4A14P, PARP15, LINC02898, FAM47E, UTS2B, FSIP2, MIPOL1, ORC4, ACSM2A, STK33, CCDC169, ALG11, TCTN1, TTC7B, AC008072.1, ATP10B, ERVW-1, ZNF850, SHISA9, ZNF556, TCAF2, EPPIN,
INTU, SRD5A1, CECR7, WDPCP, BLOC1S6, ABCA9, APOL4, FRRS1L, CLN5, CYB5R4, CYP3A5, HTRA4, TMEM45A, ATP9B, ZNF37BP, NEGR1, CFAP54, NXNL2, TRIM73, KIAA2012, FAM241A, RP11-402K9.1, CCDC90B, ABCC9, LCLAT1,
C2CD3, ODF2L, CT476828.20, MTO1, MYORG, KIF6, COL28A1, PKD1L2, IGFL4, AP002962.1, SPP2, FTO, GTF2IP13, SPATA6L, UGT8, SLC38A9, RP11-526A4.1, DELEC1, ACSM2B, NOS1, SPTLC3, AC008565.1, PDE12, HINFP, ZNF8,
CYP46A1, RPAP2, CEP43, GOLGA8R, CT476828.21, CT476828.5, ATXN3, CHRNA7, SLC22A25, FRK, GALR1, ZNF891, TOGARAM2, FBXO15, ZNF383, ABRAXAS1, STK3, ZNF667, SERPINA10, ANKRD20A3P, FAM153B, RP11-47I22.4, DUX4L26, PDE6A, RILPL2,
CHST12, ZNF713, NOPCHAP1, CACNB4, ANKRD20A8P, ASTN2, DYNAP, OPRM1, NEDD4, SCART1, TCF23, DUX4L19, GRAMD4P3, SCD5, EFCAB6, REDIC1, CDH8, NPFFR1, GPALPP1, ANKLE1, AC008132.13, CHP2, FOXD4L5, CAPS2, PATE4,
GABRG3, RP11-9J18.1, A1BG, SKINT1L, ABHD12B, TPH2, TSSC2, AC073333.1, SLC14A2, SLC9A4, ZDHHC15, TECRL, CTC-281F24.3, TEX9, AGO3, DISP2, TYRO3, UNC13C, RAD51D, SFXN2, ZNF225, RILPL1, USP33, KCNV1, B4GALNT2,
CATSPERG, ADCY2, IGHVII-30-43, ZNF785, HHLA1, FOXL2NB, CCDC144A, FAM227A, PPIP5K2, MYO15A, RP11-646I6.3, PEAK1, ADH4, TCEANC2, GRIN2B, CTD-2554C21.2, PEX26, FAM135B, KCNK6, NME7, C2orf81, PUS7L, MORC4, TMEM192, TAF8,
LRTM3, TPTE2P2, USP17L11, GOLGA8F, ZNF429, SLC2A5, CFAP97D1, DCDC1, HYKK, AC009299.4, SPC25, MPV17L, MMS22L, AC156455.2, RP11-432M8.5, HLA-L, LYRM7, ROCK1P1, ADAM32, TBC1D29P, SLC27A5, TSLIG3C, STARD8, OR7E94P, ZNF99
